# negative regulation of hydrogen peroxide-mediated programmed cell death (GO:1901299)

Organism: Rattus norvegicus
Source: miEAA, GO Annotations mature

microRNAs (1):
rno-miR-21-5p
